microRNA set: RP11-44F14.11
Species: Homo sapiens
Database: miEAA, NPInter mature

microRNAs (53):
- hsa-miR-20b-3p
- hsa-miR-106a-3p
- hsa-miR-892c-3p
- hsa-miR-217-5p
- hsa-miR-302e
- hsa-miR-452-3p
- hsa-miR-520b-3p
- hsa-miR-4262
- hsa-miR-125b-5p
- hsa-miR-526b-3p
- hsa-miR-489-3p
- hsa-miR-208b-3p
- hsa-miR-4735-5p
- hsa-miR-519d-3p
- hsa-miR-22-3p
- hsa-miR-320c
- hsa-miR-488-3p
- hsa-miR-520f-3p
- hsa-miR-506-3p
- hsa-miR-208a-3p
- hsa-miR-302b-3p
- hsa-miR-320b
- hsa-miR-302a-3p
- hsa-miR-93-3p
- hsa-miR-212-5p
- hsa-miR-186-3p
- hsa-miR-125a-3p
- hsa-miR-431-5p
- hsa-miR-133b
- hsa-miR-520a-5p
- hsa-miR-532-3p
- hsa-miR-302d-3p
- hsa-miR-499a-3p
- hsa-miR-367-3p
- hsa-miR-372-3p
- hsa-miR-138-2-3p
- hsa-miR-373-3p
- hsa-miR-92a-1-5p
- hsa-miR-520c-3p
- hsa-miR-25-3p
- hsa-miR-4429
- hsa-miR-106b-3p
- hsa-miR-502-5p
- hsa-miR-155-3p
- hsa-miR-520d-5p
- hsa-miR-5590-3p
- hsa-miR-520e-3p
- hsa-miR-181b-3p
- hsa-miR-142-3p
- hsa-miR-543
- hsa-miR-4676-3p
- hsa-miR-320d
- hsa-miR-6835-3p
